spindle assembly involved in female meiosis I
Rattus norvegicus, Gene Ontology annotations

The aggregation, arrangement and bonding together of a set of components to form the spindle during meiosis I of a meiotic cell cycle in females. An example of this is found in Drosophila melanogaster.

Identifier: GO:0007057
Parent terms: is a spindle assembly involved in female meiosis; part of female meiosis I
Aspect: biological process
Evidence codes: IEA electronic annotation; ISO sequence orthology

Genes annotated directly (1):
- Ndc80 (NDC80 kinetochore complex component): acts upstream of or within, ISO | involved in, IEA

Genes annotated directly: acts upstream of or within, ISO (4):
- Aurka (aurora kinase A)
- Ccnb2 (cyclin B2)
- Cenpe (centromere protein E)
- Fbxo5 (F-box protein 5)
